# DIALLYL PHTHALATE

Organism: Homo sapiens
Source: DSigDB
Evidence: PubChem bioassay activity

Targets (2):
- CYP19A1 (cytochrome P450 family 19 subfamily A member 1)
- CYP3A4 (cytochrome P450 family 3 subfamily A member 4): Potency 5.0119 uM
